Gene list: bay 11-7082 TTD 00002312
Species: Homo sapiens
Database: Enrichr library DSigDB
Set type: genes related to a drug: targets, kinase assay hits, perturbation signatures and literature links
Resource: http://tanlab.ucdenver.edu/DSigDB/DSigDBv1.0/

Genes (16):
ALDH1A1 ATAD5 ATXN2 CBX1 CDK1 DRD1 EHMT2 GLS KAT2A MITF NFKB2 RELA RGS4 STK33 TDP1 VDR
